Organism: Homo sapiens
Source: Enrichr library lncHUB lncRNA Co-Expression
Set type: genes whose expression correlates most with the named gene across public RNA-seq samples
Resource: https://amp.pharm.mssm.edu/lnchub/

Genes (100):
ACP4 ADGRG5 AIM2 ARHGAP25 ASB2 BATF BATF3 BCL2A1 BFSP2 BORCS8-MEF2B C8orf89 CALHM1 CASQ2 CD19 CD22 CD52 CD72 CD80 CNR2 CORO1A CORO1B DNAJC5B DTX1 EAF2 EBI3
ELL3 ERFL FAM194C FAM9C FCER2 FUT7 GCSAM GIPC3 GLRA4 GNGT2 GP1BA GPATCH2L GTSF1L HMHB1 HTR1B IL21R IL40 IL4I1 IRF8 ITGB1BP2 IZUMO4 KRTAP19-8 LIMD2 LMO2 LSM6
LTA LYL1 MAP4K1 MEF2B MMP20 MS4A1 MYLK MYOCD NCF1 NLRP11 NLRP4 OCM OR5B17 PAX5 PLA2G2D POU2AF1 PPP1R12B PRPSAP2 PRR32 PTPRCAP RAB9B RASL11A RASL12 RFTN1 RPE65
SAMD7 SASH3 SCIMP SEPTIN1 SHCBP1 SHISA8 SHISAL2A SIT1 SLC6A16 SNX11 SOWAHD SP140 SPMIP7 ST20 STAG3 TFEB TIPE2 TNFRSF13B TNFRSF13C TNFRSF8 TRPC4 WAS ZC3H12D ZNF18 ZPBP2

Set: LINC01095
